Organism: Mus musculus
Source: Enrichr library MGI Mammalian Phenotype Level 4 2024
Set type: genes associated with a phenotype
Resource: http://www.informatics.jax.org/

Genes (25):
- Abcg2 (ATP binding cassette subfamily G member 2 (Junior blood group))
- Clcnka (chloride channel, voltage-sensitive Ka)
- Cldn2 (claudin 2)
- Cldn7 (claudin 7)
- Cybb (cytochrome b-245, beta polypeptide)
- Drd2 (dopamine receptor D2)
- F2r (coagulation factor II thrombin receptor)
- Kcnj10 (potassium inwardly-rectifying channel, subfamily J, member 10)
- Kcnk5 (potassium channel, subfamily K, member 5)
- Lin7c (lin-7 homolog C, crumbs cell polarity complex component)
- Mmut (methylmalonyl-Coenzyme A mutase)
- Nr3c2 (nuclear receptor subfamily 3, group C, member 2)
- Scnn1g (sodium channel, nonvoltage-gated 1 gamma)
- Sgk1 (serum/glucocorticoid regulated kinase 1)
- Slc12a1 (solute carrier family 12, member 1)
- Slc2a9 (solute carrier family 2 (facilitated glucose transporter), member 9)
- Slc4a11 (solute carrier family 4, sodium bicarbonate transporter-like, member 11)
- Slc4a4 (solute carrier family 4 (anion exchanger), member 4)
- Slc5a2 (solute carrier family 5 (sodium/glucose cotransporter), member 2)
- Stk39 (serine/threonine kinase 39)
- Stub1 (STIP1 homology and U-Box containing protein 1)
- Tfcp2l1 (transcription factor CP2-like 1)
- Umod (uromodulin)
- Vdr (vitamin D (1,25-dihydroxyvitamin D3) receptor)
- Wnk4 (WNK lysine deficient protein kinase 4)

Gene list: Increased Urine Sodium Level MP:0006316
